Organism: Rattus norvegicus
Source: Gene Ontology annotations
Aspect: molecular function
Evidence codes: EXP inferred from experiment; IBA biological aspect of ancestor; IEA electronic annotation; ISO sequence orthology

Genes annotated directly (1):
- Oga (O-GlcNAcase): enables, EXP PMID:8034696; IEA; IBA; ISO

GO term: [protein]-3-O-(N-acetyl-D-glucosaminyl)-L-serine/L-threonine O-N-acetyl-alpha-D-glucosaminase activity
Catalysis of the reaction: 3-O-(N-acetyl-beta-D-glucosaminyl)-L-seryl/L-threonyl-[protein] + H2O = L-seryl//L-threonyl-[protein] + N-acetyl-D-glucosamine.
Identifier: GO:0102571
Parent terms: is a hydrolase activity, hydrolyzing O-glycosyl compounds; is a catalytic activity, acting on a protein
